# TG(20:3n6/22:5(4Z,7Z,10Z,13Z,16Z)/22:5(7Z,10Z,13Z,16Z,19Z))

Organism: Homo sapiens
Source: Harmonizome dataset HMDB Metabolites of Enzymes
Set type: metabolite
Association: protein-metabolite associations by manual literature curation
Measurement: association by literature curation

Genes (34):
LIPF, CETP, LIPA, APOE, CPT1B, P4HB, CEL, CPT1A, PLB1, PNPLA3, CPT2, APOB, SLC27A1, DGAT2, MOGAT2, PNLIP, APOA1, MGLL, MOGAT1, PNLIPRP1, MOGAT3, CD36, LIPC, LPL, PNPLA4,
CES1, LIPE, APOA5, APOA4, DGAT1, PNLIPRP2, LIPG, MTTP, APOC3

Link: http://www.hmdb.ca/metabolites/HMDB53926
